Loeys-Dietz syndrome 3
Caenorhabditis elegans, Alliance of Genome Resources disease annotations

A Loeys-Dietz syndrome that has material basis in heterozygous mutation in the SMAD3 gene on chromosome 15q.

Identifier: DOID:0070237
Synonyms: ANEURYSM-OSTEOARTHRITIS SYNDROME; aneurysms-osteoarthritis syndrome; LDS1C; LDS3; LOEYS-DIETZ SYNDROME, TYPE 1C; Loeys-Dietz syndrome with osteoarthritis
Parent terms: is a Loeys-Dietz syndrome
Evidence codes: IEA electronic annotation

Associated genes (1):
- sma-2 (Dwarfin sma-2;MH2 domain-containing protein): implicated via orthology, IEA based on SMAD3 (Hsa)
